Compound: PIRFENIDONE
Species: Homo sapiens
Database: DSigDB
Evidence: approved drug, ChEMBL activity

Targets (2):
- HSD17B10 (hydroxysteroid 17-beta dehydrogenase 10): Potency 31622.8 nM
- CYP1A2 (cytochrome P450 family 1 subfamily A member 2): AC50 31622.8 nM
